# Breast_Bertucci08_75genes

Organism: Homo sapiens
Source: GeneSigDB
Tissue: Breast
Study organism: Human
Platform: Custom cDNA Array
Source paper: PMID 18490921, Table31

75 -gene signature that discriminated Invasive lobular v invasive ductal breast cancer

Genes (71):
- ABCA6 (ATP binding cassette subfamily A member 6)
- ADAM11 (ADAM metallopeptidase domain 11)
- ADCY2 (adenylate cyclase 2)
- ADIPOQ (adiponectin, C1Q and collagen domain containing)
- ALDH1A1 (aldehyde dehydrogenase 1 family member A1)
- ALDH1L1 (aldehyde dehydrogenase 1 family member L1)
- CAV1 (caveolin 1)
- CCDC82 (coiled-coil domain containing 82)
- CD34 (CD34 molecule)
- CDH1 (cadherin 1)
- CIDEC (cell death inducing DFFA like effector c)
- CRYL1 (crystallin lambda 1)
- DHCR7 (7-dehydrocholesterol reductase)
- DOCK3 (dedicator of cytokinesis 3)
- DPT (dermatopontin)
- ELN (elastin)
- EMCN (endomucin)
- ERBB2 (erb-b2 receptor tyrosine kinase 2)
- ERG (ETS transcription factor ERG)
- F2R (coagulation factor II thrombin receptor)
- FAAP20 (FA core complex associated protein 20)
- FABP4 (fatty acid binding protein 4)
- FKBP4 (FKBP prolyl isomerase 4)
- FOXN3 (forkhead box N3)
- GDPD2 (glycerophosphodiester phosphodiesterase domain containing 2)
- HELZ (helicase with zinc finger)
- HSPA8 (heat shock protein family A (Hsp70) member 8)
- IGF1 (insulin like growth factor 1)
- JAK2 (Janus kinase 2)
- MARCHF7 (membrane associated ring-CH-type finger 7)
- MFAP4 (microfibril associated protein 4)
- MIEN1 (migration and invasion enhancer 1)
- MMP24 (matrix metallopeptidase 24)
- MMP3 (matrix metallopeptidase 3)
- MRGPRF (MAS related GPR family member F)
- MYBPC2 (myosin binding protein C2)
- NECAB1 (N-terminal EF-hand calcium binding protein 1)
- NGFR (nerve growth factor receptor)
- NRGN (neurogranin)
- OMD (osteomodulin)
- PDK4 (pyruvate dehydrogenase kinase 4)
- PECAM1 (platelet and endothelial cell adhesion molecule 1)
- PIK3CD (phosphatidylinositol-4,5-bisphosphate 3-kinase catalytic subunit delta)
- POU2F2 (POU class 2 homeobox 2)
- RASAL2 (RAS protein activator like 2)
- RBP4 (retinol binding protein 4)
- RCSD1 (RCSD domain containing 1)
- RPIA (ribose 5-phosphate isomerase A)
- RPL31 (ribosomal protein L31)
- RPL34 (ribosomal protein L34)
- SCARB1 (scavenger receptor class B member 1)
- SELENOP (selenoprotein P)
- SFRP1 (secreted frizzled related protein 1)
- SLF1 (SMC5/6 complex localization factor 1)
- SPARCL1 (SPARC like 1)
- STUB1 (STIP1 homology and U-box containing protein 1)
- SYNE3 (spectrin repeat containing nuclear envelope family member 3)
- TEK (TEK receptor tyrosine kinase)
- TF (transferrin)
- TFAP2A (transcription factor AP-2 alpha)
- TGFBR2 (transforming growth factor beta receptor 2)
- TLCD5 (TLC domain containing 5)
- TNFRSF1B (TNF receptor superfamily member 1B)
- TNXB (tenascin XB)
- TUBB6 (tubulin beta 6 class V)
- TXNIP (thioredoxin interacting protein)
- UBE2L3 (ubiquitin conjugating enzyme E2 L3)
- UST (uronyl 2-sulfotransferase)
- VPS37C (VPS37C subunit of ESCRT-I)
- VWF (von Willebrand factor)
- YWHAB (tyrosine 3-monooxygenase/tryptophan 5-monooxygenase activation protein beta)
